# positive regulation of Wnt protein secretion

Organism: Sus scrofa
Source: Gene Ontology annotations
Aspect: biological process
Evidence codes: IBA biological aspect of ancestor; IEA electronic annotation

Any process that activates or increases the frequency, rate or extent of the controlled release of a Wnt protein from a cell.

Genes annotated directly (2):
- PTPN23 (protein tyrosine phosphatase non-receptor type 23): involved in, IEA
- TMEM181 (transmembrane protein 181): involved in, IBA

Identifier: GO:0061357
Parent terms: is a positive regulation of cell communication; is a positive regulation of signaling; is a positive regulation of protein secretion; is a regulation of Wnt protein secretion
Regulates: positively regulates Wnt protein secretion
